Organism: Mus musculus
Source: miEAA, GO Annotations indirect mature

microRNAs (746):
mmu-miR-468-3p, mmu-miR-494-3p, mmu-miR-199a-3p, mmu-miR-181c-5p, mmu-miR-15a-5p, mmu-miR-185-5p, mmu-miR-1843a-3p, mmu-miR-34c-5p, mmu-miR-1906, mmu-miR-706, mmu-miR-758-3p, mmu-miR-696, mmu-miR-3472, mmu-miR-30c-5p, mmu-miR-455-3p, mmu-miR-876-3p, mmu-miR-1193-3p, mmu-miR-490-5p, mmu-miR-145b, mmu-miR-466n-5p, mmu-miR-3059-5p, mmu-miR-344f-5p, mmu-miR-335-5p, mmu-miR-18b-5p, mmu-miR-1948-3p,
mmu-miR-497b, mmu-miR-133b-3p, mmu-miR-3072-3p, mmu-miR-883b-3p, mmu-let-7f-5p, mmu-miR-5123, mmu-miR-466d-3p, mmu-miR-363-5p, mmu-miR-466f-3p, mmu-miR-202-5p, mmu-miR-466h-3p, mmu-miR-362-5p, mmu-miR-223-3p, mmu-miR-1198-5p, mmu-miR-764-3p, mmu-miR-3086-3p, mmu-miR-615-3p, mmu-miR-3060-3p, mmu-miR-743a-3p, mmu-miR-297a-5p, mmu-miR-1901, mmu-miR-219a-5p, mmu-miR-547-3p, mmu-miR-28a-5p, mmu-miR-151-3p,
mmu-miR-3061-5p, mmu-miR-382-3p, mmu-miR-1933-3p, mmu-miR-201-5p, mmu-miR-546, mmu-miR-152-3p, mmu-miR-101c, mmu-miR-17-5p, mmu-miR-196a-5p, mmu-miR-709, mmu-miR-532-3p, mmu-miR-7685-5p, mmu-miR-208a-3p, mmu-miR-125b-1-3p, mmu-miR-1839-5p, mmu-miR-654-5p, mmu-miR-770-5p, mmu-miR-677-5p, mmu-miR-374c-5p, mmu-miR-488-3p, mmu-miR-511-3p, mmu-miR-10a-3p, mmu-miR-216b-5p, mmu-miR-675-3p, mmu-miR-466a-5p,
mmu-miR-193b-3p, mmu-miR-544-5p, mmu-miR-876-5p, mmu-miR-337-3p, mmu-miR-30b-3p, mmu-miR-450b-5p, mmu-miR-465a-3p, mmu-miR-298-5p, mmu-miR-297c-5p, mmu-miR-7078-3p, mmu-miR-880-3p, mmu-miR-1194, mmu-miR-302b-3p, mmu-miR-6997-3p, mmu-miR-490-3p, mmu-miR-1192, mmu-miR-7212-3p, mmu-miR-1960, mmu-miR-1969, mmu-miR-200c-3p, mmu-miR-5104, mmu-miR-802-5p, mmu-miR-669g, mmu-miR-103-3p, mmu-miR-409-3p,
mmu-miR-384-5p, mmu-miR-19b-3p, mmu-miR-711, mmu-miR-203-3p, mmu-miR-495-3p, mmu-miR-146b-5p, mmu-miR-30b-5p, mmu-miR-7000-3p, mmu-miR-369-5p, mmu-miR-1894-5p, mmu-miR-6955-3p, mmu-miR-539-5p, mmu-miR-130b-3p, mmu-miR-489-3p, mmu-miR-329-3p, mmu-miR-5110, mmu-miR-342-5p, mmu-miR-6934-3p, mmu-miR-3090-3p, mmu-miR-290a-5p, mmu-miR-463-3p, mmu-miR-331-5p, mmu-miR-3098-3p, mmu-miR-467h, mmu-miR-713,
mmu-miR-698-3p, mmu-miR-3066-5p, mmu-miR-7663-5p, mmu-miR-378b, mmu-miR-3470a, mmu-miR-491-5p, mmu-miR-3074-5p, mmu-miR-682, mmu-miR-1930-5p, mmu-miR-124-5p, mmu-miR-3094-5p, mmu-miR-132-3p, mmu-miR-20b-5p, mmu-miR-6951-5p, mmu-miR-1843b-5p, mmu-miR-23b-3p, mmu-miR-497a-5p, mmu-miR-1b-3p, mmu-miR-1949, mmu-miR-3097-5p, mmu-miR-431-5p, mmu-miR-691, mmu-miR-2861, mmu-miR-6418-3p, mmu-miR-5126,
mmu-miR-466o-3p, mmu-miR-450b-3p, mmu-miR-465c-5p, mmu-miR-411-5p, mmu-miR-3098-5p, mmu-miR-6908-3p, mmu-miR-434-3p, mmu-miR-539-3p, mmu-miR-883a-5p, mmu-miR-3065-5p, mmu-miR-18a-5p, mmu-miR-107-3p, mmu-miR-697, mmu-miR-30a-3p, mmu-miR-1931, mmu-miR-1970, mmu-miR-27a-5p, mmu-miR-1198-3p, mmu-miR-466a-3p, mmu-miR-467e-5p, mmu-miR-466g, mmu-miR-3076-3p, mmu-miR-93-5p, mmu-miR-335-3p, mmu-miR-96-5p,
mmu-miR-466m-5p, mmu-miR-3966, mmu-miR-1964-5p, mmu-miR-466l-5p, mmu-miR-3475-3p, mmu-miR-5135, mmu-miR-3079-5p, mmu-miR-679-3p, mmu-miR-875-5p, mmu-miR-133a-5p, mmu-miR-3088-3p, mmu-miR-1264-3p, mmu-miR-101b-3p, mmu-miR-672-3p, mmu-miR-669m-3p, mmu-miR-3969, mmu-miR-668-3p, mmu-miR-760-5p, mmu-miR-466q, mmu-miR-1907, mmu-miR-466i-3p, mmu-miR-99b-5p, mmu-miR-669h-3p, mmu-miR-23a-5p, mmu-miR-26a-5p,
mmu-miR-543-3p, mmu-miR-22-3p, mmu-miR-669m-5p, mmu-miR-148a-3p, mmu-miR-3064-3p, mmu-miR-466p-3p, mmu-miR-326-3p, mmu-miR-872-5p, mmu-miR-7a-2-3p, mmu-miR-503-5p, mmu-miR-20a-5p, mmu-miR-411-3p, mmu-miR-151-5p, mmu-miR-1981-5p, mmu-miR-3961, mmu-miR-184-3p, mmu-miR-192-5p, mmu-miR-6901-3p, mmu-miR-509-5p, mmu-miR-1224-5p, mmu-miR-190b-5p, mmu-miR-194-5p, mmu-miR-218-5p, mmu-miR-153-3p, mmu-miR-3101-5p,
mmu-miR-3962, mmu-miR-3964, mmu-miR-669p-5p, mmu-miR-500-3p, mmu-miR-1898, mmu-miR-881-3p, mmu-miR-679-5p, mmu-miR-323-5p, mmu-miR-350-3p, mmu-miR-291a-3p, mmu-miR-135a-5p, mmu-miR-3103-3p, mmu-miR-433-3p, mmu-miR-3112-5p, mmu-miR-667-3p, mmu-miR-211-5p, mmu-miR-203-5p, mmu-miR-3057-5p, mmu-miR-1938, mmu-miR-344g-3p, mmu-miR-1956, mmu-miR-3062-5p, mmu-miR-3082-5p, mmu-miR-10b-5p, mmu-miR-5119,
mmu-miR-128-3p, mmu-miR-5124a, mmu-miR-5046, mmu-miR-3082-3p, mmu-miR-486b-5p, mmu-miR-130a-3p, mmu-miR-212-5p, mmu-miR-882, mmu-miR-449b, mmu-miR-7026-5p, mmu-miR-3075-5p, mmu-miR-150-5p, mmu-miR-214-3p, mmu-miR-669d-5p, mmu-miR-470-5p, mmu-miR-3069-5p, mmu-miR-301a-3p, mmu-miR-343, mmu-miR-292a-3p, mmu-miR-370-3p, mmu-miR-290b-5p, mmu-miR-302a-3p, mmu-miR-222-3p, mmu-miR-122-5p, mmu-miR-742-3p,
mmu-miR-1928, mmu-miR-448-5p, mmu-miR-362-3p, mmu-miR-3081-3p, mmu-miR-1188-5p, mmu-miR-381-3p, mmu-miR-190a-5p, mmu-miR-129-2-3p, mmu-miR-143-5p, mmu-miR-195a-5p, mmu-miR-762, mmu-miR-138-5p, mmu-miR-1934-5p, mmu-miR-1298-5p, mmu-miR-125b-5p, mmu-miR-188-5p, mmu-miR-3074-1-3p, mmu-miR-100-3p, mmu-miR-200b-3p, mmu-miR-205-5p, mmu-miR-883a-3p, mmu-miR-1195, mmu-miR-452-5p, mmu-miR-466o-5p, mmu-miR-3089-5p,
mmu-miR-669k-3p, mmu-miR-5129-5p, mmu-miR-292a-5p, mmu-miR-3471, mmu-miR-665-3p, mmu-miR-7680-3p, mmu-miR-599, mmu-miR-7a-1-3p, mmu-miR-5106, mmu-miR-767, mmu-miR-208a-5p, mmu-miR-382-5p, mmu-miR-449c-5p, mmu-miR-465b-3p, mmu-miR-374b-5p, mmu-miR-344f-3p, mmu-miR-3110-5p, mmu-miR-5121, mmu-miR-3061-3p, mmu-miR-3069-3p, mmu-miR-466i-5p, mmu-miR-29c-3p, mmu-miR-1912-3p, mmu-miR-92b-3p, mmu-miR-712-5p,
mmu-miR-28c, mmu-miR-7b-5p, mmu-miR-452-3p, mmu-miR-532-5p, mmu-miR-106a-5p, mmu-miR-124-3p, mmu-miR-542-3p, mmu-miR-34a-5p, mmu-miR-5120, mmu-miR-421-3p, mmu-miR-1967, mmu-miR-3095-3p, mmu-miR-129-1-3p, mmu-miR-291b-3p, mmu-miR-126a-3p, mmu-miR-467b-5p, mmu-miR-5107-5p, mmu-miR-714, mmu-miR-6356, mmu-miR-466c-3p, mmu-miR-680, mmu-miR-183-5p, mmu-miR-448-3p, mmu-miR-129-5p, mmu-miR-3473a,
mmu-miR-6951-3p, mmu-miR-465b-5p, mmu-miR-208b-3p, mmu-miR-125b-2-3p, mmu-miR-100-5p, mmu-miR-32-5p, mmu-miR-25-3p, mmu-miR-1950, mmu-miR-3104-3p, mmu-miR-466b-5p, mmu-miR-342-3p, mmu-miR-21a-5p, mmu-miR-5125, mmu-miR-101a-3p, mmu-miR-1954, mmu-miR-3086-5p, mmu-miR-7578, mmu-miR-380-3p, mmu-miR-7042-3p, mmu-miR-139-5p, mmu-miR-463-5p, mmu-miR-1251-5p, mmu-miR-1958, mmu-miR-693-5p, mmu-miR-466b-3p,
mmu-miR-695, mmu-miR-759, mmu-miR-1190, mmu-miR-7013-3p, mmu-miR-1929-5p, mmu-miR-297b-5p, mmu-miR-3058-5p, mmu-miR-384-3p, mmu-miR-3473b, mmu-miR-5133, mmu-miR-1927, mmu-miR-5101, mmu-miR-511-5p, mmu-miR-717, mmu-miR-673-5p, mmu-miR-3079-3p, mmu-miR-703, mmu-miR-5113, mmu-miR-692, mmu-miR-3073a-3p, mmu-miR-324-5p, mmu-miR-764-5p, mmu-miR-5112, mmu-miR-30d-5p, mmu-miR-760-3p,
mmu-miR-1953, mmu-miR-466e-5p, mmu-miR-376c-3p, mmu-miR-216a-5p, mmu-miR-708-5p, mmu-miR-134-5p, mmu-miR-466p-5p, mmu-miR-3473c, mmu-miR-2136, mmu-miR-290a-3p, mmu-miR-210-3p, mmu-miR-874-3p, mmu-miR-127-5p, mmu-miR-24-3p, mmu-miR-3968, mmu-miR-499-5p, mmu-miR-338-5p, mmu-miR-1902, mmu-let-7e-5p, mmu-miR-451a, mmu-miR-3064-5p, mmu-miR-690, mmu-miR-27b-3p, mmu-miR-3113-5p, mmu-miR-188-3p,
mmu-miR-466f-5p, mmu-miR-2183, mmu-miR-181b-5p, mmu-miR-1971, mmu-miR-92a-3p, mmu-miR-141-3p, mmu-miR-339-5p, mmu-miR-193a-3p, mmu-miR-467f, mmu-miR-878-3p, mmu-miR-674-5p, mmu-miR-26b-5p, mmu-miR-3092-3p, mmu-miR-30c-1-3p, mmu-miR-669a-5p, mmu-miR-505-5p, mmu-miR-325-3p, mmu-miR-34a-3p, mmu-miR-127-3p, mmu-miR-145a-5p, mmu-miR-1306-5p, mmu-miR-879-5p, mmu-miR-3084-3p, mmu-miR-365-3p, mmu-miR-669l-5p,
mmu-miR-148b-3p, mmu-miR-33-5p, mmu-miR-204-5p, mmu-miR-804, mmu-miR-466d-5p, mmu-miR-139-3p, mmu-miR-3074-2-3p, mmu-miR-1187, mmu-let-7d-5p, mmu-miR-27a-3p, mmu-miR-669a-3p, mmu-miR-143-3p, mmu-miR-1897-5p, mmu-miR-493-3p, mmu-miR-3071-5p, mmu-miR-23a-3p, mmu-miR-367-3p, mmu-miR-3087-3p, mmu-miR-6940-3p, mmu-miR-466h-5p, mmu-miR-693-3p, mmu-miR-669c-5p, mmu-miR-1941-3p, mmu-miR-654-3p, mmu-miR-31-5p,
mmu-miR-125a-5p, mmu-miR-15b-5p, mmu-miR-487b-3p, mmu-miR-1968-5p, mmu-miR-3102-5p, mmu-miR-7035-3p, mmu-miR-340-3p, mmu-miR-221-3p, mmu-miR-344-3p, mmu-miR-1955-3p, mmu-miR-344e-3p, mmu-miR-328-3p, mmu-miR-378a-3p, mmu-miR-743b-3p, mmu-miR-669f-3p, mmu-miR-302d-3p, mmu-miR-877-3p, mmu-miR-466e-3p, mmu-miR-3077-3p, mmu-miR-24-1-5p, mmu-miR-330-5p, mmu-miR-331-3p, mmu-miR-34b-3p, mmu-miR-363-3p, mmu-miR-449a-5p,
mmu-miR-344b-3p, mmu-miR-377-3p, mmu-miR-1843a-5p, mmu-miR-590-5p, mmu-miR-146a-3p, mmu-miR-210-5p, mmu-miR-5116, mmu-miR-182-5p, mmu-miR-574-5p, mmu-miR-202-3p, mmu-miR-466f, mmu-miR-206-3p, mmu-let-7i-5p, mmu-miR-3100-5p, mmu-miR-142a-5p, mmu-miR-340-5p, mmu-miR-3076-5p, mmu-miR-186-5p, mmu-miR-149-5p, mmu-miR-10a-5p, mmu-miR-3073a-5p, mmu-miR-5114, mmu-miR-212-3p, mmu-miR-669e-5p, mmu-miR-3108-5p,
mmu-miR-465c-3p, mmu-miR-181c-3p, mmu-miR-5130, mmu-miR-19a-3p, mmu-miR-154-3p, mmu-miR-672-5p, mmu-miR-466j, mmu-miR-320-3p, mmu-let-7c-5p, mmu-miR-671-3p, mmu-miR-297b-3p, mmu-miR-669o-5p, mmu-miR-3057-3p, mmu-miR-1955-5p, mmu-miR-1941-5p, mmu-miR-217-5p, mmu-miR-1903, mmu-miR-296-5p, mmu-miR-135a-2-3p, mmu-miR-23b-5p, mmu-miR-705, mmu-miR-191-5p, mmu-miR-871-3p, mmu-miR-3078-5p, mmu-miR-669e-3p,
mmu-miR-144-3p, mmu-miR-155-3p, mmu-miR-3085-3p, mmu-miR-721, mmu-miR-467g, mmu-miR-5132-5p, mmu-miR-6927-3p, mmu-miR-3967, mmu-miR-5134-5p, mmu-let-7a-5p, mmu-miR-24-2-5p, mmu-miR-1983, mmu-miR-3099-3p, mmu-miR-505-3p, mmu-miR-140-3p, mmu-miR-485-5p, mmu-miR-1199-5p, mmu-miR-181a-5p, mmu-miR-466n-3p, mmu-miR-7648-5p, mmu-miR-361-5p, mmu-miR-669c-3p, mmu-miR-345-5p, mmu-miR-423-5p, mmu-miR-3068-5p,
mmu-miR-30e-5p, mmu-miR-653-5p, mmu-miR-1a-3p, mmu-miR-6920-5p, mmu-miR-7a-5p, mmu-miR-29a-3p, mmu-miR-465a-5p, mmu-miR-140-5p, mmu-miR-686, mmu-miR-133a-3p, mmu-miR-323-3p, mmu-miR-98-5p, mmu-miR-295-3p, mmu-miR-3095-5p, mmu-miR-142a-3p, mmu-miR-673-3p, mmu-miR-664-3p, mmu-miR-200a-3p, mmu-miR-3063-3p, mmu-miR-106b-5p, mmu-miR-291b-5p, mmu-miR-743b-5p, mmu-miR-302c-3p, mmu-miR-1197-3p, mmu-miR-155-5p,
mmu-miR-295-5p, mmu-miR-871-5p, mmu-miR-681, mmu-miR-301b-3p, mmu-miR-484, mmu-miR-345-3p, mmu-miR-486a-5p, mmu-miR-5128, mmu-miR-466l-3p, mmu-miR-346-5p, mmu-miR-410-3p, mmu-miR-5127, mmu-miR-485-3p, mmu-miR-3474, mmu-miR-136-5p, mmu-miR-1962, mmu-miR-669f-5p, mmu-miR-137-3p, mmu-miR-3097-3p, mmu-miR-1952, mmu-miR-7116-3p, mmu-miR-3083-5p, mmu-miR-669j, mmu-miR-582-3p, mmu-miR-99a-5p,
mmu-miR-875-3p, mmu-miR-3106-5p, mmu-miR-1933-5p, mmu-miR-28b, mmu-miR-592-5p, mmu-miR-1936, mmu-miR-568, mmu-miR-467a-5p, mmu-miR-3091-5p, mmu-miR-466c-5p, mmu-miR-582-5p, mmu-miR-873a-5p, mmu-miR-215-5p, mmu-miR-3105-3p, mmu-miR-16-5p, mmu-miR-3963, mmu-miR-3080-3p, mmu-miR-3970, mmu-miR-501-5p, mmu-miR-684, mmu-miR-291a-5p, mmu-miR-7650-3p, mmu-miR-300-3p, mmu-miR-687, mmu-miR-450a-5p,
mmu-miR-1946a, mmu-miR-1b-5p, mmu-miR-344c-3p, mmu-miR-369-3p, mmu-miR-324-3p, mmu-miR-683, mmu-miR-3105-5p, mmu-miR-3100-3p, mmu-miR-504-5p, mmu-miR-6945-3p, mmu-miR-34b-5p, mmu-miR-3093-5p, mmu-miR-666-5p, mmu-miR-671-5p, mmu-miR-541-5p, mmu-miR-7217-5p, mmu-miR-322-5p, mmu-miR-590-3p, mmu-miR-181d-5p, mmu-miR-1947-5p, mmu-miR-146a-5p, mmu-miR-669a-3-3p, mmu-miR-3971, mmu-miR-29b-3p, mmu-miR-1943-5p,
mmu-miR-6715-3p, mmu-miR-9-5p, mmu-miR-598-3p, mmu-miR-3109-3p, mmu-miR-1896, mmu-miR-294-3p, mmu-miR-3089-3p, mmu-miR-327, mmu-miR-294-5p, mmu-miR-540-3p, mmu-miR-1894-3p, mmu-miR-6344, mmu-miR-1264-5p, mmu-miR-375-3p, mmu-miR-5098, mmu-miR-471-3p, mmu-let-7g-5p, mmu-miR-1892, mmu-miR-126a-5p, mmu-miR-3102-3p, mmu-miR-125a-3p, mmu-miR-3473d, mmu-miR-376a-3p, mmu-miR-3572-3p, mmu-miR-105,
mmu-miR-429-3p, mmu-miR-763, mmu-miR-669b-3p, mmu-miR-704, mmu-miR-471-5p, mmu-miR-1191a, mmu-miR-741-3p, mmu-miR-669n, mmu-miR-453, mmu-miR-1904, mmu-miR-1895, mmu-miR-199a-5p, mmu-miR-501-3p, mmu-miR-1961, mmu-miR-615-5p, mmu-miR-412-3p, mmu-miR-702-3p, mmu-miR-669o-3p, mmu-miR-669i, mmu-miR-761, mmu-miR-669b-5p, mmu-miR-344d-3p, mmu-miR-669h-5p, mmu-miR-207, mmu-miR-466k,
mmu-miR-3067-5p, mmu-miR-544-3p, mmu-miR-351-5p, mmu-miR-187-3p, mmu-miR-29b-1-5p, mmu-miR-694, mmu-miR-7233-3p, mmu-miR-224-5p, mmu-miR-1905, mmu-miR-1942, mmu-miR-7085-3p, mmu-miR-883b-5p, mmu-miR-3470b, mmu-miR-425-5p, mmu-miR-466m-3p, mmu-miR-338-3p, mmu-let-7b-5p, mmu-miR-376b-3p, mmu-miR-30a-5p, mmu-miR-877-5p, mmu-miR-17-3p

microRNA set: nucleoplasm (GO:0005654)
